# pvr

Organism: Homo sapiens
Source: Harmonizome dataset GeneRIF Biological Term Annotations
Set type: biological term
Association: gene-biological term associations from literature-supported statements describing functions of genes
Measurement: association by literature curation

poliovirus receptor. The protein encoded by this gene is a transmembrane glycoprotein belonging to the immunoglobulin superfamily. The external domain mediates cell attachment to the extracellular matrix molecule vitronectin, while its intracellular domain interacts with the dynein light chain Tctex-1/DYNLT1. The gene is specific to the primate lineage, and serves as a cellular receptor for poliovirus in the first step of poliovirus replication. Multiple transcript variants encoding different isoforms have been found for this gene. [provided by RefSeq, Oct 2008] (NCBI Entrez Gene Database, 5817)

Genes (22):
- OFC3 (orofacial cleft 3)
- SERPINF1 (serpin family F member 1)
- HBEGF (heparin binding EGF like growth factor)
- CD226 (CD226 molecule)
- ACTA2 (actin alpha 2, smooth muscle)
- PTPN11 (protein tyrosine phosphatase non-receptor type 11)
- LTA (lymphotoxin alpha)
- NPPB (natriuretic peptide B)
- NECTIN2 (nectin cell adhesion molecule 2)
- EDNRB (endothelin receptor type B)
- CD99 (CD99 molecule (Xg blood group))
- TIGIT (T cell immunoreceptor with Ig and ITIM domains)
- IFNAR1 (interferon alpha and beta receptor subunit 1)
- IL6 (interleukin 6)
- AQP1 (aquaporin 1 (Colton blood group))
- BMPR2 (bone morphogenetic protein receptor type 2)
- PVR (PVR cell adhesion molecule)
- MTOR (mechanistic target of rapamycin kinase)
- ATR (ATR checkpoint kinase)
- TGFB1 (transforming growth factor beta 1)
- TNF (tumor necrosis factor)
- CD96 (CD96 molecule)
